Organism: Homo sapiens
Source: Harmonizome dataset TargetScan Predicted Nonconserved microRNA Targets
Set type: microRNA
Association: target gene-microRNA associations predicted using nonconserved miRNA seed sequences
Measurement: association by computational motif search

Genes (318):
ZBTB1 PRSS37 AVIL FGD4 SLC66A1LP SPINK9 SCRN1 NME5 RBM7 LY75-CD302 EXTL2 ZNF347 RPEL1 CYBRD1 ADAM22 CD302 SLCO5A1 ZNF737 TMEM33 AGBL3 LEKR1 RBM43 CT55 WDR33 PRICKLE1
CD58 SLC26A2 ZNF839 SESN1 IL4R NUDCD2 GPBP1L1 TJP2 PLG NUDT15 SLC51B JCAD EFCAB14 GCA ECE2 RGL1 FBXO8 DNAJC19 CALHM4 CBLN4 FAS POTEA HOXA7 PTER RPE
BTBD1 RUNX1T1 C1QTNF7 CYP4X1 KNL1 CIAO2A ZPBP2 CD80 HEATR5B SLC10A7 NCAM2 DYDC2 HAPLN1 VPS13C ASCL4 POLR3F PKIG FGL1 CLDN8 MMS22L RABEP1 TECPR2 GTF2H3 CEP68 CCDC126
PCM1 CD46 OGN IRF8 SELENOT PLEK HOXA1 RBM47 HEMGN TAFA3 NCOA2 RABL2A ADPGK TMEM186 ASAP3 TRAF1 SLC2A14 KCNJ1 TMEM65 KCNJ9 ALG3 HDAC8 ZNF467 XKR7 CD40LG
MRAP2 GPKOW CELF3 SYN2 KDELR3 MASP1 SMC2 RABL2B NRG4 FHIP1A CRPPA CIB2 SLC52A3 KBTBD2 ACOX1 SI HERC1 KPNA4 CSRNP2 SLC36A1 KRT37 NEK5 GMNC CXADR DOLK
ERLIN2 CLINT1 TMEM107 AGT DENND1B EHD2 FAM222B ISM2 IRS2 SYNJ2BP-COX16 COX16 KLHL5 CD74 BLTP3B CCDC39 MORC4 PIN4 USP33 UNC5CL ATXN10 MYOZ1 TMEM238 SUPT3H ATG4A NMT2
SLC35B3 RRAS2 CHAF1A IREB2 SLC25A17 CCSER2 NEXN TIGD6 RFK GAB1 VIPR1 MORC1 TIFA RPN2 EIF3D TMEM38B CD1C MSTN AKAP10 CHAC1 ATL1 NAP1L3 GJA3 SMIM21 BDH2
FBXL2 LMNTD1 SLC2A3 RIPPLY1 TEDDM1 PACS2 IL5RA APBB2 BLZF1 SEC23B AREL1 TMEM131 ST8SIA3 TMOD3 WNT4 NPC2 ZNF260 CHCHD6 NDUFC2 RTL10 RBM24 TIMP3 GK5 USP3 RNF170
PRRC2C SLC4A10 GAPVD1 ACTC1 BET1 COQ8A ZNF267 SLC35E3 PRG4 SPRY2 CCR9 ABHD10 TMEM169 SCRN3 HCCS ZNF615 GPR12 DNAJC25-GNG10 AS3MT IBTK C2orf15 ZNF318 GNG10 RPL37 OMD
CD8A RBBP4 RB1 ZDHHC17 ANKDD1A CAT ANGPT2 AKAP5 ITGB1BP1 DNAJB12 COG6 TVP23B TVP23C TSPYL1 ZBTB11 MAN2A2 NSUN6 NUBPL AUH ZNF879 COMMD6 CYP2U1 NRAP SERPINB2 ZFP42
PRR23A EXOC6 TRIM23 NR3C1 OTUB2 UTS2B MRPS18C RPL10 SUFU B4GALT6 UBTD2 SRBD1 MINDY2 PRUNE2 ZNF568 KATNBL1 MS4A6A GALC FTSJ1 TNPO3 PDE8A CEP170 JCHAIN SIRPB1 EMP1
CD300E NAGK RIT1 SLC6A16 CRISPLD1 CLTRN NR1H2 ADH1B CT62 AQP3 TMEM9B FAXC DDN INHBE TIMM8B PLCB1 TAFA2 OPN5 KCNC1 PPEF1 MAP3K19 TSN TBC1D28 GJB2 CHM
DMAC1 SESN2 LIX1 TCEAL2 WNK3 SNX21 ZNF324B TMEM70 TOX E2F1 C9orf72 FAT3 OSGIN2 ZNF17 WASF2 PATZ1 LCE1F LOC100130357

Gene list: hsa-miR-4686
Link: http://www.targetscan.org/cgi-bin/targetscan/vert_70/targetscan.cgi?mirg=hsa-miR-4686
